# structural constituent of myelin sheath (GO:0019911)

Organism: Mus musculus
Source: miEAA, GO Annotations indirect mature

microRNAs (27):
mmu-miR-148b-3p, mmu-miR-590-3p, mmu-miR-1960, mmu-miR-7b-5p, mmu-miR-615-5p, mmu-miR-1933-3p, mmu-miR-511-5p, mmu-miR-674-5p, mmu-miR-149-5p, mmu-miR-511-3p, mmu-miR-181a-5p, mmu-miR-3473d, mmu-miR-30e-5p, mmu-miR-7a-5p, mmu-miR-17-5p, mmu-miR-758-3p, mmu-miR-26a-5p, mmu-miR-335-3p, mmu-miR-3473c, mmu-miR-148a-3p, mmu-miR-362-5p, mmu-miR-1927, mmu-miR-3470a, mmu-miR-450b-3p, mmu-miR-152-3p,
mmu-miR-324-3p, mmu-miR-190a-5p
